Organism: Homo sapiens
Source: Enrichr library Enrichr Users Contributed Lists 2020
Set type: gene lists contributed by users
Resource: https://maayanlab.cloud/Enrichr

Genes (292):
SIGLEC1, VWDE, PNMA1, RC3H1, SPAG1, MAG, ZNF595, RCHY1, ECT2, SLCO1A2, SGK1, BRD1, GABRP, SCARF1, OAZ1, DRG2, CSRNP2, KIF18A, OPTN, ESF1, KATNAL1, ITPR3, MMS19, CPLX2, DOCK8,
VPS33A, ZNF490, EXOC2, CACNA2D2, TRAPPC9, DECR2, TMEM258, AFTPH, TMEM68, CCDC80, RBFOX3, ZC3H3, VPS13A, DDX24, TICAM1, CASZ1, NDUFAF7, RCAN1, TFAP2B, HSPA8, HSPBAP1, TEX9, TPMT, DSC1, RPUSD4,
ITGB3, LANCL2, PABPC1, RABL3, FMNL2, MROH7, SMPD1, TMEM200C, ISOC1, HSP90B1, SIGLEC24P, SLC25A5, DDX11, AGBL2, PCSK4, FDPS, SLC51B, KLHL20, NOC2L, GRB10, PSTPIP2, GTF3C3, ABCB5, PABPC3, ENPP5,
JMY, SYPL2, EXOC6, SYNJ2BP, IPCEF1, ZNF708, CYP4F22, DCTN2, GATC, HOMEZ, FKBP10, YIPF1, GOLM1, SAP130, DCPS, CTDSP1, INPP5E, GKAP1, KCNH8, FANCA, HMGN1, DSTYK, ZNF728, TBC1D9B, DENND6A,
PTPN21, PRKAA2, FIS1, PNO1, PEX10, FAM114A1, DNAH5, IQCB1, DIS3, CLDN16, NAA35, ERAL1, NBR1, ABL1, IDO2, VSTM2L, AP5S1, EHHADH, CCNF, MINK1, NUTM2G, FARSA, PTPRQ, EHBP1, TNFAIP3,
ABHD4, ZNF726, KIF1B, DLL4, IGF2BP1, FARP2, INPP5B, LMLN, TOMM34, OTOP1, CBR1, DCP1B, ETFA, SLC36A1, GALNT7, EML6, NUTM2B, SFXN5, BMP6, C1QTNF2, MMAA, ETF1, TPCN2, PTGDS, SLC35D1,
GRIP1, NUTM2D, HTRA4, SAXO4, ZNF800, LZTS1, ZNF580, GPC1, HEXB, NR4A1, MYBPH, POLK, NUTM2A, VCF1, GPHN, C2CD3, HDAC3, RASGRP3, SLC27A1, SYNM, XRCC1, GAK, EXT2, SLC25A16, TOP3A,
POLA2, ZNF90, RASA3, LTBP3, PPP6R1, SEPHS1, DPP8, NVL, PITPNM2, HSP90AA1, STARD7, NAGA, GLG1, DNAJC9, CORO1B, LMCD1, CNTNAP5, ANAPC1, ADAMTSL4, PAPSS1, FUBP3, DUSP22, YTHDC2, ALKBH8, ELL2,
ESR2, ANKS1B, SOCS5, DDX11L8, NOP9, MTMR7, ASAP2, GALNTL6, GABPB2, HDHD2, SACK1D, OSTM1, AKR1B15, GORAB, HSP90B2P, PRDX5, CSGALNACT2, ALK, FRG1, PAN2, PDZD2, ZNF718, LUC7L, PRSS12, GPX5,
PANK1, HEATR5A, HMGXB3, LEMD2, NUTM2F, SERINC2, PRDM6, ODF2, EMC7, NAAA, SUMF1, GCSH, FBXL15, MBD6, DNAJC7, GOLIM4, TNK2, ZBTB46, ZNF716, CST3, LOX, POSTN, GOT1, WDR72, AGPS,
AKR1B10, KALRN, NAIF1, DLC1, YIPF6, SOS2, TSC22D1, BCL6B, MIER3, PSME4, BNIP2, EIF4G1, CAB39, GPER1, KPNA2, FBLN5, PPP6R3, DCLRE1C, PCDH19, CWF19L2, ZNF277, PSMB5, TMEM45A, PKDREJ, INSIG2,
TBKBP1, BTBD3, IP6K1, FEM1A, SIGLECL1, HSP90AA4P, NUTM2E, DNHD1, NDUFS4, DDX12P, SMC4, ZNF117, ZNF732, SCNN1A, PDZD7, C1QBP, DAP

Gene list: avid dawn
